2022-09-04 00:00:00
Homo sapiens, miEAA, miRTarBase mature

microRNAs (23):
hsa-miR-3663-5p, hsa-miR-4733-3p, hsa-let-7b-5p, hsa-miR-4646-3p, hsa-miR-6815-3p, hsa-miR-5706, hsa-miR-6839-5p, hsa-miR-7152-3p, hsa-miR-6805-3p, hsa-miR-1-5p, hsa-miR-676-3p, hsa-miR-335-5p, hsa-miR-8073, hsa-miR-3937, hsa-miR-221-5p, hsa-miR-4782-5p, hsa-miR-3194-3p, hsa-miR-1911-3p, hsa-miR-3621, hsa-miR-5691, hsa-miR-518c-5p, hsa-miR-378j, hsa-miR-2355-3p
